Gene list: M2R(WBbt:0004473)
Species: Caenorhabditis elegans
Database: WormEnrichr library Anatomic Associations WormBase 2018
Set type: genes associated with an anatomical structure

Genes (20):
- unc-47 (Vesicular GABA transporter)
- nlp-3 (Neuropeptide-Like Protein)
- dkf-1 (Serine/threonine-protein kinase dkf-1)
- flp-18 (SVPGVLRF-amide 3)
- paqr-2 (Adiponectin receptor protein)
- gpla-1 (Bursicon)
- inx-12 (Innexin-12)
- zig-4 (Zwei Ig domain protein zig-4)
- flp-21 (GLGPRPLRF-amide)
- unc-7 (Innexin;Innexin unc-7)
- ser-7 (G-protein coupled receptors family 1 profile domain-containing protein)
- tbx-2 (T-box protein 2)
- ncam-1 (NCAM (neural cell adhesion molecule) homolog)
- ric-19 (Resistance to inhibitors of cholinesterase protein 19)
- inx-13 (Innexin)
- ten-1 (EGF-like domain-containing protein;Teneurin-1;Tox-GHH domain-containing protein)
- unc-46 (Lysosome-associated membrane glycoprotein 5)
- unc-17 (Vesicular acetylcholine transporter unc-17)
- nlp-13 (Neuropeptide-Like Protein)
- ceh-34 (Homeobox protein ceh-34)
